Inflammatory acne
Homo sapiens, DisGeNET, all sources

UMLS: C1998083
Class: Disease or Syndrome

Score below 0.1, mostly text-mined (8):
CASP1, IGF1, IGFBP7, IL17A, SFPQ, TLR2, TNFRSF1B, APH1A
